Compound: Casein Kinase inhibitor A86
Species: Homo sapiens
Database: Probes & Drugs

Targets (5):
- CDK13 (cyclin dependent kinase 13): biochemical pActivity 7.67
- CDK7 (cyclin dependent kinase 7): biochemical pActivity 9.51
- CDK9 (cyclin dependent kinase 9): biochemical pActivity 8.27
- CCNK (cyclin K): biochemical pActivity 7.28
- CDK12 (cyclin dependent kinase 12): biochemical pActivity 7.28
